negative regulation of tumor necrosis factor superfamily cytokine production (GO:1903556)
Homo sapiens, miEAA, GO Annotations indirect mature

microRNAs (46):
hsa-miR-3977, hsa-miR-6128, hsa-miR-195-5p, hsa-miR-6838-5p, hsa-miR-29c-3p, hsa-miR-15b-5p, hsa-miR-513a-5p, hsa-miR-4496, hsa-miR-34a-3p, hsa-miR-6792-5p, hsa-miR-940, hsa-miR-570-3p, hsa-miR-152-3p, hsa-miR-497-5p, hsa-miR-152-5p, hsa-miR-875-3p, hsa-miR-15a-5p, hsa-miR-103a-2-5p, hsa-miR-380-5p, hsa-miR-424-5p, hsa-miR-1299, hsa-miR-194-5p, hsa-miR-138-5p, hsa-miR-324-5p, hsa-miR-665,
hsa-miR-214-3p, hsa-miR-601, hsa-miR-103a-3p, hsa-miR-363-5p, hsa-miR-3978, hsa-miR-200b-3p, hsa-miR-885-3p, hsa-miR-338-5p, hsa-miR-4503, hsa-miR-326, hsa-miR-1273c, hsa-miR-124-3p, hsa-miR-34b-5p, hsa-miR-708-5p, hsa-miR-593-3p, hsa-miR-16-5p, hsa-miR-651-3p, hsa-miR-4790-3p, hsa-miR-516b-5p, hsa-miR-4782-5p, hsa-miR-5706
